PMC4791632-srep22883.nxml--Up-regulated Genes
Homo sapiens, Enrichr library Rummagene signatures

Study: PMC4791632
Set type: gene sets mined from supplementary tables of open-access papers
Resource: https://rummagene.com/

Labelled up (21):
- CYP1B1 (cytochrome P450 family 1 subfamily B member 1)
- NRCAM (neuronal cell adhesion molecule)
- C1S (complement C1s)
- CXCR4 (C-X-C motif chemokine receptor 4)
- GSTT2B (glutathione S-transferase theta 2B)
- C1R (complement C1r)
- STC1 (stanniocalcin 1)
- CCN1 (cellular communication network factor 1)
- SNX10 (sorting nexin 10)
- PLEKHO2 (pleckstrin homology domain containing O2)
- GSTT2 (glutathione S-transferase theta 2 (gene/pseudogene))
- SEMA3C (semaphorin 3C)
- MYL9 (myosin light chain 9)
- APOLD1 (apolipoprotein L domain containing 1)
- EFEMP1 (EGF-like fibulin extracellular matrix protein 1)
- SIK1 (salt inducible kinase 1)
- IDO1 (indoleamine 2,3-dioxygenase 1)
- CD74 (CD74 molecule)
- UCP2 (uncoupling protein 2)
- NEK7 (NIMA related kinase 7)
- AZIN1 (antizyme inhibitor 1)
